Organism: Homo sapiens
Source: DGIdb

Targets (24):
- AHRR (aryl hydrocarbon receptor repressor): NCI
- GFAP (glial fibrillary acidic protein): NCI
- TDO2 (tryptophan 2,3-dioxygenase): NCI
- TGFB1 (transforming growth factor beta 1): NCI
- UGT1A4 (UDP glucuronosyltransferase family 1 member A4): NCI
- GRB2 (growth factor receptor bound protein 2): NCI
- MAPK8 (mitogen-activated protein kinase 8): NCI
- SLC2A1 (solute carrier family 2 member 1): NCI
- CYP4B1 (cytochrome P450 family 4 subfamily B member 1): NCI
- BDNF (brain derived neurotrophic factor): NCI
- SLC2A4 (solute carrier family 2 member 4): NCI
- ARNT (aryl hydrocarbon receptor nuclear translocator): NCI
- DNMT1 (DNA methyltransferase 1): NCI
- CDH17 (cadherin 17): NCI
- PAX5 (paired box 5): NCI
- AHR (aryl hydrocarbon receptor): agonist; DTC, GuideToPharmacology
- CBL (Cbl proto-oncogene): NCI
- MDM2 (MDM2 proto-oncogene): NCI
- KRT17 (keratin 17): NCI
- VDAC2 (voltage dependent anion channel 2): NCI
- CDKN1B (cyclin dependent kinase inhibitor 1B): NCI
- DPP4 (dipeptidyl peptidase 4): NCI
- AIP (AHR interacting HSP90 co-chaperone): NCI
- NFE2L2 (NFE2 like bZIP transcription factor 2): NCI

Compound: TCDD
